Gene set: Rocky mountain spotted fever
Species: Homo sapiens
Database: Enrichr library Rare Diseases GeneRIF ARCHS4 Predictions
Set type: genes associated with a disease
Resource: https://www.ncbi.nlm.nih.gov/gene/about-generif

Genes (200):
TYMP, PSAP, SNX10, GBP4, ANKRD22, IFIT3, PILRA, LHFPL2, SOD2, TRIM25, IRF1, LILRB1, SOCS3, IER3, FCER1G, MAN2B1, CASP5, NIPAL4, SLC15A3, TICAM1, CEBPB, CXCL11, CD80, TMEM51, STAB1,
PLEKHO1, IFNB1, NPL, SRC, C1QC, SOCS1, DTX3L, TNIP1, FOLR2, MGAT1, PIK3AP1, SLC43A2, CCL8, NFKB1, LILRA3, ZC3H12A, IFI30, GPR84, METRNL, CXCL16, GRN, SQOR, GM2A, ICAM1, SIGLEC1,
IRF5, LAMP3, CXCL8, TLR2, EPSTI1, CD163, PIM3, MOB3C, CD86, GBP2, RAB20, CD40, DUSP5, LAMP1, IFIH1, RELB, CTSL, NEURL3, UNC93B1, BATF2, GPR132, IFIT2, RNF19B, NINJ1, LAP3,
SIRPA, SPHK1, BCL3, SPSB1, IDO1, IL10, CMPK2, IL27, OAS2, PLEKHO2, CLCF1, TNFSF10, RAB7B, PFKFB3, OASL, USP12, LITAF, GPR31, PLAUR, FCGRT, SBNO2, EHD1, FTL, ABTB2, IL15RA,
MSR1, LILRB4, CD274, CYP27B1, TNIP3, IL1B, GRAMD1A, CCR1, STX11, C1QA, AMPD3, SLAMF8, IFIT1, PARP12, GCH1, MAP2K3, MMP9, CD68, COXFA4L3, CD84, MSC, MAPKAPK2, SLAMF1, ADAMDEC1, PDCD1LG2,
MMP19, CCL19, APOL3, FPR3, APOL6, TNFAIP2, IL1RN, DHX58, SLAMF7, LGALS9, CCR5, ZNFX1, RGL1, OAS1, FTH1, PIK3R5, NFKBIE, EMILIN2, HELZ2, CD83, IL6, SLC2A6, PTPN1, NOD2, CTSB,
CXCL3, CCRL2, STAT1, WARS1, TNFAIP8, CMKLR1, NR1H3, IFI35, TNFRSF1B, SAMSN1, MX1, C3AR1, LYN, MS4A7, CD4, SLC31A2, ARHGAP31, CREG1, LILRB2, CTSZ, TRAF1, BCL2A1, LACTB, ACOD1, LILRB5,
P2RX7, TAP1, ADORA2A, IRAK2, ISG20, PLEK, PARP14, OAS3, TOM1, LGMN, FLVCR2, AC013444.1, NFKB2, GBP1, IL10RA, HCK, TFEC, PLA2G7, DRAM1, IFNGR2, GBP5, TNF, MX2, RSAD2, GPR137B
